Organism: Homo sapiens
Source: DisGeNET, all sources
Class: Sign or Symptom

Score 0.3 or more (1):
- ATF6 (activating transcription factor 6)

Score 0.1 to 0.3 (209):
MBTPS2 RHO CNGA3 GUCA1A GUCA1B RPE65 AIRE CTNS ERCC2 ERCC5 POLH TAT RGS9 CNNM4 ABCA4 AHR AHSG ALDH3A2 FAS ARL3 BBS2 C4A CFAP410 CA4 CACNA1C
CACNA1F LYST CCR1 CNGB1 CNGA1 COL17A1 CRX CST6 DDB2 TIMM8A EDNRA ERCC3 ERCC4 ERCC6 ESR1 FOXE3 FOXC2 OPN1MW GJB2 GNAT2 GNB3 GTF2E2 GUCY2D HADHA HARS1
HK1 HLA-A HLA-B HLA-DRB1 IDH3A IDH3B IL10 IL12A IMPDH1 ITGB6 KCNJ13 KRT3 KRT12 LTBP2 TACSTD2 MAK MAPT MC1R CHST6 MEFV MITF MPV17 NEK2 NRL GPR143
OCA2 PCNA PCYT1A PDE6A PDE6C PDE6G PDE6H PDE6B PLCD1 POLA1 RBP3 OPN1LW RDH5 PRPH2 RGR RLBP1 ROM1 RP9 RP1 RP2 RPGR SAG ATXN7 SCN1A SLC1A3
ST14 STAT4 TGFBI TLR4 TNF TUB TULP1 TYR USH2A CLRN1 BEST1 XPA XPC RNF113A ALMS1 IFT88 KLRC4 OFD1 AP3B1 TP63 ADAM9 PROM1 AP3D1 UNC119 PRPF4
PRPF3 LRAT RAB28 ITM2B IFT140 DHX38 NR2E3 TOPORS IKZF1 MERTK PRPF8 GJB6 PNPLA6 CEP250 NLRP1 DKK1 RIMS1 SNRNP200 TTLL5 ARHGEF18 CRB1 ARL2BP AIPL1 PRPF6 FSCN2
PRPF31 IFT172 SCAPER IMPG2 SLC45A2 ERAP1 CNGB3 AHI1 POMGNT1 SLC39A4 SPATA7 KIZ KLHL7 CABP4 RPGRIP1 MCOLN1 KIAA1549 SLC7A14 OVOL2 AGBL5 NOD2 SEMA4A NMNAT1 ELOVL1 ZNF408
DHDDS PITPNM3 LRMDA ARL6 CEP78 FAM161A ANTXR1 RTN4IP1 RAX2 CDHR1 REEP6 CACNA2D4 NLRP3 TTC8 DRAM2 ZNF513 MPLKIP HGSNAT RDH12 IL23R CFAP418 KCNV2 PIKFYVE POC1B SLC24A5
UBAC2 SLC6A19 EYS CERKL RGS9BP PCARE GTF2H5 PRCD IL12A-AS1

Score below 0.1, mostly text-mined (17):
OPN4, PER3, ADCYAP1, ALDH2, ATRX, OPA1, SRI, VRK1, ZIC2, PER2, CLOCK, POLQ, NES, OPN3, NUDT11, SPHK2, MIR182

Disease: Photophobia
UMLS: C0085636
